Hyperalaninemia
Homo sapiens, Human Phenotype Ontology gene annotations

An increased concentration of alanine in the blood.

Identifier: HP:0003348
Synonyms: Increased blood alanine; Increased serum alanine
Parent terms: is a Abnormal circulating alanine concentration

Genes with this phenotype in their diseases (71):
- ATP5F1D (ATP synthase F1 subunit delta): Isolated ATP synthase deficiency (ORPHA:254913, frequent)
- TYMP (thymidine phosphorylase): Mitochondrial neurogastrointestinal encephalomyopathy (ORPHA:298, frequent)
- TEFM (transcription elongation factor, mitochondrial): combined oxidative phosphorylation deficiency 58 (OMIM:620451, 1/1)
- RRM2B (ribonucleotide reductase regulatory TP53 inducible subunit M2B): Mitochondrial neurogastrointestinal encephalomyopathy (ORPHA:298, frequent)
- SERAC1 (serine active site containing 1): 3-methylglutaconic aciduria with deafness, encephalopathy, and Leigh-like syndrome (OMIM:614739, 8/13)
- PDHX (pyruvate dehydrogenase complex component X): pyruvate dehydrogenase E3-binding protein deficiency (OMIM:245349)
- NDUFA13 (NADH:ubiquinone oxidoreductase subunit A13): mitochondrial complex I deficiency, nuclear type 28 (OMIM:618249, 1/1)
- NFS1 (NFS1 cysteine desulfurase): combined oxidative phosphorylation deficiency 52 (OMIM:619386, 2/3)
- OPA1 (OPA1 mitochondrial dynamin like GTPase): mitochondrial DNA depletion syndrome 14B (cardioencephalomyopathic type) (OMIM:616896, 1/2)
- MT-TV (mitochondrially encoded tRNA valine): Mitochondrial DNA-associated Leigh syndrome (ORPHA:255210, occasional)
- ATP5MK (ATP synthase membrane subunit k): Isolated ATP synthase deficiency (ORPHA:254913, frequent)
- CA5A (carbonic anhydrase 5A): hyperammonemic encephalopathy due to carbonic anhydrase VA deficiency (OMIM:615751, 4/4)
- TARS2 (threonyl-tRNA synthetase 2, mitochondrial): combined oxidative phosphorylation defect type 21 (OMIM:615918, 1/1)
- MT-ND1 (mitochondrially encoded NADH dehydrogenase 1): Mitochondrial DNA-associated Leigh syndrome (ORPHA:255210, occasional)
- MRPS14 (mitochondrial ribosomal protein S14): combined oxidative phosphorylation deficiency 38 (OMIM:618378, 1/1)
- PDP1 (pyruvate dehydrogenase phosphatase catalytic subunit 1): Pyruvate dehydrogenase phosphatase deficiency (ORPHA:79246, frequent)
- COX5A (cytochrome c oxidase subunit 5A): mitochondrial complex IV deficiency, nuclear type 20 (OMIM:619064, 1/2)
- LIPT2 (lipoyl(octanoyl) transferase 2): encephalopathy, neonatal severe, with lactic acidosis and brain abnormalities (OMIM:617668, 3/3)
- PC (pyruvate carboxylase): pyruvate carboxylase deficiency disease (OMIM:266150)
- DTYMK (deoxythymidylate kinase): neurodegeneration, childhood-onset, with progressive microcephaly (OMIM:619847, 1/2)
- FBP1 (fructose-bisphosphatase 1): Fructose-1,6-bisphosphatase deficiency (ORPHA:348, very rare)
- COX8A (cytochrome c oxidase subunit 8A): mitochondrial complex IV deficiency, nuclear type 15 (OMIM:619059, 1/1)
- MRPL39 (mitochondrial ribosomal protein L39): combined oxidative phosphorylation deficiency 59 (OMIM:620646, 1/3)
- FOCAD (focadhesin): liver disease, severe congenital (OMIM:619991, 1/14)
- NDUFS4 (NADH:ubiquinone oxidoreductase subunit S4): mitochondrial complex I deficiency, nuclear type 1 (OMIM:252010, 2/2)
- MT-ND2 (mitochondrially encoded NADH dehydrogenase 2): Mitochondrial DNA-associated Leigh syndrome (ORPHA:255210, occasional)
- COX6B1 (cytochrome c oxidase subunit 6B1): mitochondrial complex IV deficiency, nuclear type 7 (OMIM:619051, 1/1)
- ATP5PO (ATP synthase peripheral stalk subunit OSCP): Isolated ATP synthase deficiency (ORPHA:254913, frequent)
- MT-ND5 (mitochondrially encoded NADH dehydrogenase 5): Mitochondrial DNA-associated Leigh syndrome (ORPHA:255210, occasional)
- MRPL3 (mitochondrial ribosomal protein L3): combined oxidative phosphorylation defect type 9 (OMIM:614582, 2/4)
- NAGS (N-acetylglutamate synthase): hyperammonemia due to N-acetylglutamate synthase deficiency (OMIM:237310, 1/3); Hyperammonemia due to N-acetylglutamate synthase deficiency (ORPHA:927, occasional)
- NDUFC2 (NADH:ubiquinone oxidoreductase subunit C2): mitochondrial complex I deficiency, nuclear type 36 (OMIM:619170, 1/3)
- MRPS2 (mitochondrial ribosomal protein S2): combined oxidative phosphorylation deficiency 36 (OMIM:617950, 1/2)
- LYRM7 (LYR motif containing 7): mitochondrial complex III deficiency nuclear type 8 (OMIM:615838, 2/7)
- COX18 (cytochrome c oxidase assembly factor COX18): mitochondrial complex IV deficiency nuclear type 25 (OMIM:621487, 1/1)
- LIG3 (DNA ligase 3): Mitochondrial neurogastrointestinal encephalomyopathy (ORPHA:298, frequent)
- PDHA1 (pyruvate dehydrogenase E1 subunit alpha 1): pyruvate dehydrogenase E1-alpha deficiency (OMIM:312170, 11/11)
- ATPAF2 (ATP synthase mitochondrial F1 complex assembly factor 2): Isolated ATP synthase deficiency (ORPHA:254913, frequent)
- SLC25A4 (solute carrier family 25 member 4): mitochondrial DNA depletion syndrome 12B (cardiomyopathic type), autosomal recessive (OMIM:615418, 1/1)
- COX16 (cytochrome c oxidase assembly factor COX16): mitochondrial complex IV deficiency, nuclear type 22 (OMIM:619355, 1/2)
- NDUFB10 (NADH:ubiquinone oxidoreductase subunit B10): mitochondrial complex 1 deficiency, nuclear type 35 (OMIM:619003, 1/1)
- NGLY1 (N-glycanase 1): congenital disorder of deglycosylation 1 (OMIM:615273, 1/4)
- VARS2 (valyl-tRNA synthetase 2, mitochondrial): combined oxidative phosphorylation defect type 20 (OMIM:615917, 1/1)
- ALDH4A1 (aldehyde dehydrogenase 4 family member A1): Hyperprolinemia type 2 (ORPHA:79101, frequent)
- MT-ND3 (mitochondrially encoded NADH dehydrogenase 3): Mitochondrial DNA-associated Leigh syndrome (ORPHA:255210, occasional)
- UQCRC2 (ubiquinol-cytochrome c reductase core protein 2): mitochondrial complex III deficiency nuclear type 5 (OMIM:615160, 2/3)
- IARS2 (isoleucyl-tRNA synthetase 2, mitochondrial): Leigh syndrome (ORPHA:506, occasional)
- COX10 (cytochrome c oxidase assembly factor heme A:farnesyltransferase COX10): mitochondrial complex IV deficiency, nuclear type 3 (OMIM:619046, 1/2)
- SCO1 (synthesis of cytochrome C oxidase 1): mitochondrial complex IV deficiency, nuclear type 4 (OMIM:619048, 1/1)
- HS6ST2 (heparan sulfate 6-O-sulfotransferase 2): Paganini-Miozzo syndrome (OMIM:301025, 2/2)
- COQ9 (coenzyme Q9): encephalopathy-hypertrophic cardiomyopathy-renal tubular disease syndrome (OMIM:614654)
- SLC7A7 (solute carrier family 7 member 7): Lysinuric protein intolerance (ORPHA:470, frequent)
- MT-TL1 (mitochondrially encoded tRNA leucine 1 (UUA/G)): Hypertrophic cardiomyopathy with kidney anomalies due to mitochondrial DNA mutation (ORPHA:324525, occasional); Mitochondrial DNA-associated Leigh syndrome (ORPHA:255210, occasional)
- POLG (DNA polymerase gamma, catalytic subunit): Spinocerebellar ataxia with epilepsy (ORPHA:254881, frequent); Mitochondrial neurogastrointestinal encephalomyopathy (ORPHA:298, frequent)
- MT-ND6 (mitochondrially encoded NADH dehydrogenase 6): Mitochondrial DNA-associated Leigh syndrome (ORPHA:255210, occasional)
- TRMT10C (tRNA methyltransferase 10C, mitochondrial RNase P subunit): combined oxidative phosphorylation defect type 30 (OMIM:616974, 1/2)
- TMEM126B (transmembrane protein 126B): mitochondrial complex I deficiency, nuclear type 29 (OMIM:618250, 3/3)
- ATP5F1E (ATP synthase F1 subunit epsilon): Isolated ATP synthase deficiency (ORPHA:254913, frequent)
- KARS1 (lysyl-tRNA synthetase 1): leukoencephalopathy, progressive, infantile-onset, with or without deafness (OMIM:619147, 1/1)
- MT-TW (mitochondrially encoded tRNA tryptophan): Mitochondrial DNA-associated Leigh syndrome (ORPHA:255210, occasional)
- MICOS13 (mitochondrial contact site and cristae organizing system subunit 13): combined oxidative phosphorylation deficiency 37 (OMIM:618329, 2/2)
- MIPEP (mitochondrial intermediate peptidase): lethal left ventricular non-compaction-seizures-hypotonia-cataract-developmental delay syndrome (OMIM:617228, 4/4)
- TMEM70 (transmembrane protein 70): mitochondrial complex V (ATP synthase) deficiency, nuclear type 2 (OMIM:614052)
- FBXL4 (F-box and leucine rich repeat protein 4): mitochondrial DNA depletion syndrome 13 (OMIM:615471, 6/6)
- MT-ATP8 (mitochondrially encoded ATP synthase 8): Isolated ATP synthase deficiency (ORPHA:254913, frequent)
- MT-ND4 (mitochondrially encoded NADH dehydrogenase 4): Mitochondrial DNA-associated Leigh syndrome (ORPHA:255210, occasional)
- ATP5F1A (ATP synthase F1 subunit alpha): combined oxidative phosphorylation deficiency 22 (OMIM:616045, 1/1); mitochondrial complex V (ATP synthase) deficiency, nuclear type 4A (OMIM:620358, 3/3); Isolated ATP synthase deficiency (ORPHA:254913, frequent)
- MTO1 (mitochondrial tRNA translation optimization 1): mitochondrial hypertrophic cardiomyopathy with lactic acidosis due to MTO1 deficiency (OMIM:614702, occasional); Mitochondrial hypertrophic cardiomyopathy with lactic acidosis due to MTO1 deficiency (ORPHA:314637, frequent)
- MT-ATP6 (mitochondrially encoded ATP synthase 6): Mitochondrial DNA-associated Leigh syndrome (ORPHA:255210, occasional); Isolated ATP synthase deficiency (ORPHA:254913, frequent)
- DNM1L (dynamin 1L): encephalopathy, lethal, due to defective mitochondrial peroxisomal fission 1 (OMIM:614388, 1/2)
- MT-TK (mitochondrially encoded tRNA lysine): Mitochondrial DNA-associated Leigh syndrome (ORPHA:255210, occasional)
